Organism: Drosophila melanogaster
Source: FlyEnrichr library GO Biological Process 2018
Set type: genes annotated to a Gene Ontology biological process

Genes (16):
- numb (numb)
- pnt (pointed)
- N (Notch)
- E(spl)mgamma-HLH (Enhancer of split mgamma, helix-loop-helix)
- E(spl)mdelta-HLH (Enhancer of split mdelta, helix-loop-helix)
- brm (brahma)
- E(z) (Enhancer of zeste)
- HDAC1 (Histone deacetylase 1)
- E(spl)mbeta-HLH (Enhancer of split mbeta, helix-loop-helix)
- brat (brain tumor)
- btd (buttonhead)
- Vsx1 (Visual system homeobox 1)
- klu (klumpfuss)
- pros (prospero)
- dpn (deadpan)
- erm (earmuff)

Set: regulation of neural precursor cell proliferation (GO:2000177)
